# REL-CISAPRIDE

Organism: Homo sapiens
Source: DGIdb

Targets (6):
- HPSE (heparanase): DTC
- CYP2D6 (cytochrome P450 family 2 subfamily D member 6 (gene/pseudogene)): DTC
- CYP1A2 (cytochrome P450 family 1 subfamily A member 2): DTC
- CYP3A4 (cytochrome P450 family 3 subfamily A member 4): DTC
- CYP2C9 (cytochrome P450 family 2 subfamily C member 9): DTC
- CYP2C19 (cytochrome P450 family 2 subfamily C member 19): DTC
